MARK2 (microtubule affinity regulating kinase 2)
Homo sapiens, KEA3, ARCHS4.coexp library

Content: genes co-expressed with the kinase across public RNA-seq samples

Co-expressed genes (300):
ABCA7, ABHD17A, ABTB1, ACIN1, ADAM8, ADAR, ADGRE3, ADGRE5, ADGRG3, AKNA, AKT1, ALOX5, ANAPC2, ANXA11, AP5B1, APH1A, APOBR, ARAP1, ARAP3, ARF3, ARHGAP27, ARHGAP30, ARHGAP4, ARHGAP45, ARHGAP9,
ARHGEF1, ARHGEF11, ARHGEF18, ARHGEF2, ARRB2, ATG16L2, ATP2A3, ATXN2L, ATXN7L3, BAG6, BAZ2A, BCL9L, BLTP2, BTBD2, CANT1, CAPN1, CAPN15, CAPNS1, CCDC88B, CEACAM3, CFP, CHD3, CHMP4B, CLASRP, CLUH,
CNOT3, CORO1A, CORO1B, CPSF7, CSF2RB, CSF3R, CSK, CSNK1G2, CTDNEP1, CTDSP1, CXCR1, CXCR2, CYTH4, DAZAP1, DCAF15, DENND4B, DGCR2, DGKZ, DHX34, DIAPH1, DNAJC5, DNM2, DOK3, DYSF, EFHD2,
EHBP1L1, ELF4, EML3, ERF, ERGIC1, ESRRA, FAM120A, FAM157A, FAM193B, FAM53B, FBRS, FBRSL1, FBXL19, FCGR3B, FGD3, FGR, FLII, FLOT2, FMNL1, FPR1, FPR2, FRAT1, FRAT2, GAK, GATAD2A,
GLT1D1, GLYR1, GMIP, GNAI2, GNB2, GPSM3, GRINA, GRK2, GRK6, GSK3A, HCK, HDAC7, HLA-A, HLA-B, HLA-C, HNRNPUL1, HNRNPUL2, HNRNPUL2-BSCL2, ICAM3, IMPDH1, INO80E, INPPL1, INTS1, ISY1-RAB43, ITGB2,
ITPK1, KDM5C, KLF13, KLF16, KMT2B, KMT2D, LASP1, LDB1, LENG8, LFNG, LILRB3, LIMK2, LRCH4, LRP10, LRRC25, LSP1, MAP3K11, MAP3K3, MAPKAPK2, MAZ, MBD6, MBOAT7, MCL1, MED25, MGAT4B,
MGRN1, MINK1, MKNK2, MLLT6, MMP25, MNDA, MOB3A, MOGS, MYH9, MYO1F, MYO9B, NACC1, NADK, NBEAL2, NCF1, NCF1B, NCF1C, NCF2, NCOR2, NDOR1, NELFB, NFAM1, NOP53, NUMA1, OGFR,
P2RY13, PACS1, PACSIN2, PARP10, PBX2, PCNX3, PGAP6, PHC2, PHRF1, PITPNM1, PKN1, PLCB2, PLCB3, PLXNB2, PNPLA6, PPP1R12C, PPP1R18, PPP1R9B, PPP6R1, PREX1, PRKACA, PRKCD, PRKCSH, PRR12, PRRC2A,
PSD4, PXN, R3HDM4, RAB1B, RAB35, RAB43, RAB5C, RAPGEF1, RARA, RASGRP4, RAVER1, REPIN1, REXO1, RGS14, RIN3, RNF44, RPL28, RPS6KA1, RPS6KA4, RXRA, SACK1H, SART1, SBF1, SBNO2, SCAF1,
SCRIB, SEC16A, SECTM1, SEPTIN9, SETD1B, SF1, SF3A2, SH3BP1, SH3BP5L, SHKBP1, SIGLEC5, SIPA1, SIRPB1, SLC12A9, SLC45A4, SLC6A6, SMAP2, SMARCD2, SMG5, SNRNP70, SP1, SPI1, SRRM2, SSH3, STAT5B,
STAT6, STK10, STK11, STK40, STRN4, SUN2, SUPT6H, SYMPK, SZRD1, TAOK2, TCIRG1, TEPSIN, TFE3, TGFB1, TKT, TLE3, TLE5, TLN1, TMEM259, TNFRSF10C, TNFRSF1A, TNK2, TNRC18, TRIM25, TYK2,
U2AF2, UBALD2, UBN1, UBTF, ULK1, UNC13D, UNC93B1, UPF1, USF2, VASP, WAS, WDTC1, XAB2, XPO6, ZBTB7B, ZDHHC18, ZDHHC5, ZMIZ2, ZNF316, ZNF467, ZNF710, ZNF787, ZNF865, ZSWIM8, ZYX
